Organism: Saccharomyces cerevisiae S288C
Source: Gene Ontology annotations
Aspect: cellular component
Evidence codes: IDA direct assay; IPI physical interaction

Genes annotated directly (3):
- MLC1 (Mlc1p): part of, IPI with IQG1 PMID:24413167; IDA PMID:24895401; IPI with IQG1 PMID:24895401
- HOF1 (formin-binding protein HOF1): part of, IPI with MLC1 PMID:24413167; IPI with HOF1 PMID:24413167; IPI with IQG1 PMID:24413167; IDA PMID:24895401; 1 more
- IQG1 (Iqg1p): part of, IDA PMID:24895401; IPI with MLC1 PMID:24895401; IPI with HOF1 PMID:24895401

GO term: MIH complex
A trimeric complex involved in cytokinesis. Proposed to bridge actomyosin ring contraction and septum synthesis in yeast, resulting in the coordination of these processes, and leading to plasma membrane ingression and fusion. In the yeast Saccharomyces cerevisiae this complex consists of Mlc1p, Iqg1p and Hof1p proteins.
Identifier: GO:0120155
Synonyms: Mlc1p-Iqg1p-Hof1p complex
Parent terms: is a protein-containing complex; part of cellular bud neck
